Organism: Danio rerio
Source: Alliance of Genome Resources disease annotations
Evidence codes: IEA electronic annotation

Associated genes (1):
- atxn10 (ataxin 10): implicated via orthology, IEA based on ATXN10 (Hsa)

Disease: spinocerebellar ataxia 10
An autosomal dominant cerebellar ataxia that is characterized by gait ataxia, upper-limb ataxia, dysarthria and dysphagia, has material basis in mutation in the ATXN10 gene.
Identifier: DOID:0050960
Synonyms: ATXN10-RELATED DISORDER; SCA10; spinocerebellar ataxia type 10
Parent terms: is a autosomal dominant cerebellar ataxia
